GO term: glucuronate isomerase activity
Species: Escherichia coli K-12
Database: Gene Ontology annotations
Description: Catalysis of the reaction: D-glucuronate = D-fructuronate. Also converts D-galacturonate to D-tagaturonate.
Identifier: GO:0008880
Parent terms: is a intramolecular oxidoreductase activity, interconverting aldoses and ketoses
Aspect: molecular function
Evidence codes: IEA electronic annotation

Genes annotated directly (1):
- uxaC (D-glucoronate/D-galacturonate isomerase): enables, IEA
